Organism: Xenopus tropicalis
Source: Gene Ontology annotations
Aspect: biological process
Evidence codes: IBA biological aspect of ancestor; IEA electronic annotation

Genes annotated directly (1):
- uchl5 (ubiquitin C-terminal hydrolase L5): involved in, IBA

Genes annotated directly: acts upstream of or within, IEA (6):
- actl6a (actin like 6A)
- actr5 (ARP5 actin related protein 5 homolog)
- ino80 (INO80 complex ATPase subunit)
- LOC116412090 (nuclear factor related to kappa-B-binding protein-like)
- nfrkb (nuclear factor related to kappaB binding protein)
- wapl (WAPL cohesin release factor)

Further genes annotated to more specific terms (48):
cdc16 anapc5 terf2 anapc4 ttk ylpm1 slx1a LOC116406464 nek6 bub1 kntc1 spdl1 cdc27 acd bub1b rtel1 senp6 tinf2 anapc15 cdk5rap2 cenpe terf1 tex14 aurkb anapc1
zw10 cdc23 ten1 znf207 anapc2 pot1 zwilch slx4 mad2l1 bub3 anapc7 klhl22 fbxo5 ndc80 anapc11 ercc1 mcrs1 lcmt1 cul3 mad1l1 atm rmi2 axin2

GO term: regulation of chromosome organization
Any process that modulates the frequency, rate or extent of a process involved in the formation, arrangement of constituent parts, or disassembly of a chromosome.
Identifier: GO:0033044
Synonyms: regulation of chromosome organisation
Parent terms: is a regulation of organelle organization
Regulates: regulates chromosome organization
Child terms with annotated genes: regulation of sister chromatid cohesion (2); regulation of telomere maintenance (13); regulation of sister chromatid segregation (32); regulation of kinetochore assembly (1); negative regulation of chromosome organization (18); positive regulation of chromosome organization (3)
